Organism: Rattus norvegicus
Source: Rat Genome Database disease ontology annotations
Evidence codes: IMP mutant phenotype; ISO sequence orthology

Genes annotated directly (33):
- Dnah11 (dynein, axonemal, heavy chain 11): ISO from ClinVar PMID:25741868
- Nek1 (NIMA-related kinase 1): ISO from ClinVar PMID:21211617
- Il1rl1 (interleukin 1 receptor-like 1): disease progression, ISO PMID:20804518
- Unc80 (unc-80 subunit of NALCN channel complex): ISO from ClinVar
- Acox1 (acyl-CoA oxidase 1): ISO from ClinVar PMID:25741868
- Tk2 (thymidine kinase 2): ISO from ClinVar PMID:12682338
- Tubb4b (tubulin, beta 4B class IVb): ISO from ClinVar PMID:25741868
- Ren (renin): ISO from ClinVar PMID:25741868
- Phka2 (phosphorylase kinase regulatory subunit alpha 2): ISO from ClinVar PMID:10330341
- Cysltr1 (cysteinyl leukotriene receptor 1): IMP PMID:2825489
- Edn1 (endothelin 1): ISO PMID:18831711
- Chrnd (cholinergic receptor nicotinic delta subunit): ISO from ClinVar PMID:25741868
- Eng (endoglin): ISO from ClinVar PMID:17576681
- Abcd4 (ATP binding cassette subfamily D member 4): ISO from ClinVar PMID:25741868
- Slc25a19 (solute carrier family 25 member 19): ISO from ClinVar PMID:25741868
- Ptpn11 (protein tyrosine phosphatase, non-receptor type 11): ISO from ClinVar PMID:11704759
- Myh6 (myosin heavy chain 6): ISO from ClinVar PMID:20656787
- Fgd1 (FYVE, RhoGEF and PH domain containing 1): ISO from ClinVar PMID:19261807
- Cftr (CF transmembrane conductance regulator): ISO from ClinVar PMID:16199547
- Fkrp (fukutin related protein): ISO from CTD PMID:29571322
- Dnah7 (dynein, axonemal, heavy chain 7): ISO from ClinVar
- Palb2 (partner and localizer of BRCA2): ISO from ClinVar PMID:25741868
- Nppb (natriuretic peptide B): ISO from CTD PMID:20339970
- Tnxb (tenascin XB): ISO from ClinVar PMID:25741868
- Ccdc39 (coiled-coil domain 39 molecular ruler complex subunit): ISO from ClinVar PMID:16199547
- Dnah5 (dynein, axonemal, heavy chain 5): ISO from ClinVar PMID:25741868
- F5 (coagulation factor V): ISO PMID:16186475
- Ago2 (argonaute RISC catalytic component 2): ISO from ClinVar PMID:25741868
- Pyroxd1 (pyridine nucleotide-disulphide oxidoreductase domain 1): ISO from ClinVar PMID:25741868
- Tmem43 (transmembrane protein 43): ISO from ClinVar PMID:25741868
- Myh7 (myosin heavy chain 7): ISO from ClinVar PMID:18258667
- Gnaq (G protein subunit alpha q): ISO from ClinVar PMID:23656586
- Aff4 (ALF transcription elongation factor 4): ISO from ClinVar PMID:25730767

Further genes annotated to more specific terms (1):
Adora1

Disease: Dyspnea
Difficult or labored breathing.
Identifier: DOID:9000590
Synonyms: Breathlessness; Breathlessnesses; Breath Shortness; Breath Shortnesses; Dyspneas; Shortness of Breath
Parent terms: is a Respiratory Signs and Symptoms; is a Respiration Disorders
Child terms with annotated genes: Paroxysmal Dyspnea (1)
